Structure: ABplpaapap
Species: Caenorhabditis elegans
Database: WormBase anatomy annotations
Description: embryonic cell
Identifier: WBbt:0006556
Parent terms: is a embryonic cell

Genes expressed here (7):
- dsl-1 (Delta-like protein dsl-1): WBPaper00040986
- zip-8 (bZIP transcription factor 8): WBPaper00040986
- elt-6 (Transcription factor elt-6): WBPaper00004833
- C25D7.10 (TPT domain-containing protein): WBPaper00040986
- hcp-3 (Histone H3-like centromeric protein hcp-3): enriched, WBPaper00061340 | uncertain, WBPaper00005281
- egl-18 (Putative transcription factor egl-18): WBPaper00004833
- ten-1 (EGF-like domain-containing protein;Teneurin-1;Tox-GHH domain-containing protein): WBPaper00025239

Genes expressed here: enriched, WBPaper00061340 (298):
F54E7.6, sfrp-1, alkb-8, rbpl-1, gex-2, smut-1, T28B8.1, his-34, caap-1, par-3, hcp-4, sds-22, zen-4, zhp-3, K11D12.12, C46H3.2, pir-1, taf-6.1, lin-38, F34D6.1, sox-2, Y52B11A.19, set-4, cdk-1, igcm-3,
rsa-2, srbc-51, ftr-1, ddl-2, snr-1, cdk-4, cyb-1, gcna-1, C33A11.2, mboa-6, pole-4, uba-2, Y34D9A.7, JC8.4, F33G12.6, R166.2, swah-1, cya-1, Y69A2AR.32, hlh-16, F01F1.11, fnci-1, C08F1.10, R04F11.3, F31D5.7,
ugt-7, cyn-13, fbxb-75, E02C12.12, pop-1, F36H5.8, Y75B8A.18, K04G7.1, dhs-27, T01C3.2, Y69A2AR.28, ari-1.4, arp-6, bath-38, zipt-3, lron-11, inx-2, dhhc-8, C01B10.9, sax-7, snr-3, C23H4.6, crn-4, W04A8.1, ced-7,
try-6, F21D5.9, dep-1, swsn-6, gly-9, cmtr-1, ncam-1, teg-4, mnm-2, his-55, cdc-25.2, F08G12.1, nhr-173, C08B11.9, cutl-16, Y47D3A.21, fbxb-10, C32H11.7, F02E9.10, ZK973.11, Y23H5A.8, Y106G6D.2, trpp-4, Y94H6A.3, hil-2,
ZK1053.4, citk-1, Y51H7C.15, hmg-1.1, atz-1, ret-1, ced-9, egrh-3, hil-3, H04M03.12, srlf-31, mix-1, Y37A1A.4, mrpl-40, C24F3.2, ddr-2, ugt-28, hlh-2, C09G4.4, sup-26, efn-4, pif-1, knl-2, hasp-1, mdf-2,
vab-3, fbxb-100, hrpa-1, crb-1, efhd-1, R119.5, inpp-5K, algn-5, jmjd-5, ints-3, Y46G5A.7, npp-16, mgl-3, F02D10.6, F56G4.6, hmg-1.2, mua-3, suf-1, flh-3, cutl-9, sto-1, T05H4.11, tsp-21, Y108G3AL.2, fbxb-62,
algn-10, K02F3.2, aat-3, citk-2, F36H5.13, mdf-1, ula-1, Y71G12B.30, ces-2, fbxb-102, C01G10.10, mys-2, T14G12.11, tam-1, phf-5, Y17G9B.11, cec-6, C24H12.1, R166.3, ztf-13, zyg-1, scrm-2, cki-1, nas-5, C06E7.4,
mis-12, sas-7, Y82E9BR.1, ceh-43, Y71A12B.12, fat-4, B0432.9, R10E12.2, Y113G7B.28, T26C12.3, col-81, set-1, unc-33, pik-1, chaf-1, F09C8.2, ham-2, cpf-1, fbxc-40, comt-4, fbxb-66, npr-16, Y39G10AR.11, F56D5.3, kin-10,
lin-61, C08F1.6, Y75B8A.8, Y47G6A.32, ubc-16, cutl-25, B0511.19, F31D5.6, ZK546.5, spd-5, Y67H2A.10, cyk-4, duxl-1, T22A3.12, nmrk-1, fzy-1, kbp-2, M03F4.4, air-1, T28C6.10, pinn-1, T22B2.2, ctf-18, K08E5.5, C53C7.3,
F40G9.6, dpf-7, bmk-1, tebp-2, ints-7, F10E9.11, lnp-1, Y45G5AM.7, fbxb-101, tub-2, vav-1, sgo-1, C50F4.12, tebp-1, cutl-24, C07D10.5, F44F1.6, bub-1, rfc-3, adt-2, K05C4.9, ham-1, skr-21, smu-2, F08G2.7,
nonu-1, Y46G5A.8, ZK909.6, T20F7.3, npp-4, Y54G9A.9, cav-1, cah-6, unc-84, ttc-5, Y71F9AL.7, let-418, myrf-2, sex-1, adah-1, T23G11.4, afd-1, irx-1, fbxc-36, F54D5.5, hat-1, der-2, C47D12.4, ugt-50, smc-3,
Y50D4C.5, zip-4, baz-2, his-24, mom-5, W10D9.1, gadr-3, twk-9, ncbp-2, eco-1, cutl-20, uggt-1, Y47H9C.8, B0025.4, alr-1, div-1, herc-1, ubc-6, R04E5.8, K10D6.4, enee-1, smrc-1, F54D5.9
